# inflammatory bowel disease 29

Organism: Mus musculus
Source: Alliance of Genome Resources disease annotations
Evidence codes: IEA electronic annotation

An inflammatory bowel disease that has material basis in heterozygous mutation in the INAVA gene on chromosome 1q32.1.

Associated genes (1):
- Inava (innate immunity activator): implicated via orthology, IEA based on INAVA (Hsa)

Identifier: DOID:0112155
Synonyms: IBD29
Parent terms: is a inflammatory bowel disease; is a autosomal dominant disease
